Set: prothrombin
Species: Homo sapiens
Database: Harmonizome dataset GeneRIF Biological Term Annotations
Set type: biological term
Association: gene-biological term associations from literature-supported statements describing functions of genes
Measurement: association by literature curation

Genes (38):
- SERPINE1 (serpin family E member 1)
- VKORC1 (vitamin K epoxide reductase complex subunit 1)
- MMP2 (matrix metallopeptidase 2)
- SP1 (Sp1 transcription factor)
- MMP9 (matrix metallopeptidase 9)
- F10 (coagulation factor X)
- PROS1 (protein S)
- SP3 (Sp3 transcription factor)
- F2 (coagulation factor II, thrombin)
- HNF4A (hepatocyte nuclear factor 4 alpha)
- PROCR (protein C receptor)
- RPS19 (ribosomal protein S19)
- HP (haptoglobin)
- CBS (cystathionine beta-synthase)
- MAPK3 (mitogen-activated protein kinase 3)
- ITGB3 (integrin subunit beta 3)
- JAK2 (Janus kinase 2)
- ABO (ABO, alpha 1-3-N-acetylgalactosaminyltransferase and alpha 1-3-galactosyltransferase)
- MAPK1 (mitogen-activated protein kinase 1)
- SERPINC1 (serpin family C member 1)
- PROC (protein C, inactivator of coagulation factors Va and VIIIa)
- CYP4F2 (cytochrome P450 family 4 subfamily F member 2)
- F7 (coagulation factor VII)
- GGCX (gamma-glutamyl carboxylase)
- ANXA5 (annexin A5)
- SERPINA10 (serpin family A member 10)
- A2M (alpha-2-macroglobulin)
- F5 (coagulation factor V)
- KLKB1 (kallikrein B1)
- ITGA2 (integrin subunit alpha 2)
- G6PD (glucose-6-phosphate dehydrogenase)
- MTHFR (methylenetetrahydrofolate reductase)
- FOXA2 (forkhead box A2)
- F8 (coagulation factor VIII)
- CYP2C9 (cytochrome P450 family 2 subfamily C member 9)
- APOA4 (apolipoprotein A4)
- F3 (coagulation factor III, tissue factor)
- CPB2 (carboxypeptidase B2)
